Gene list: Fuchs heterochromic iridocyclitis
Species: Homo sapiens
Database: Enrichr library Rare Diseases GeneRIF ARCHS4 Predictions
Set type: genes associated with a disease
Resource: https://www.ncbi.nlm.nih.gov/gene/about-generif

Genes (200):
DOCK2, CYTH1, DHX58, RELB, ADORA2A, SAMSN1, BTG1, HLA-DPB1, MMP19, IGFLR1, C1QC, IL4R, ADPRH, ADA2, CCL3, HLA-DMB, CD80, NINJ1, LAP3, STX11, MAP3K8, BATF, ACOD1, IFI35, CASP1,
STAT5A, IRF5, FGD2, NCKAP1L, OAS1, MYO9B, PLEKHO1, IRAK2, IRF1, HLA-DRB3, LSP1, SLC15A3, LCP2, GADD45B, SQOR, IRF9, NFKBIA, RHOG, ISG20, NFKB2, UNC93B1, SOCS3, ARID5A, HLA-DRB1, IL2RG,
IFIH1, PIK3R6, SASH3, CD4, GPR132, NFKBIZ, NFKBIE, PLAUR, GRN, IL1RN, MCOLN2, TYMP, EMILIN2, FCER1G, HCK, IL1B, PILRA, IL15RA, TRAF1, PTPN1, CSK, MX2, ARHGAP4, EPSTI1, VAV1,
TNFRSF14, CD53, HLA-DRB4, SBNO2, MAN2B1, MSC, CD74, P2RY10, TAP1, SLAMF7, PRKCD, TNIP3, SLC2A6, OAS2, SLAMF1, LY75, HLA-DOA, IL10, FERMT3, KCNN4, EHD1, LYN, IRF7, IRF8, CCR5,
GPR84, EBI3, JUNB, LPXN, HLA-DRA, CSRNP1, XXBAC-BPG246D15.9, RUNX3, MX1, TNFSF9, BCL3, TNFRSF1B, APOL3, PML, CD274, CD83, CYTIP, IL10RA, IL27, RASAL3, B2M, IFI30, CXCL3, LY86, FNBP1,
PIK3AP1, CH507-9B2.1, PPP1R15A, JAK3, CD48, C3AR1, FCER2, PFKFB3, PIM3, PDCD1, NOD2, CTSZ, RAC2, LAPTM5, RASSF5, SIGLEC1, RNF19B, CCL3L3, HCLS1, TNIP1, NFKB1, OASL, THEMIS2, CTSH, NIPAL4,
CD68, CD86, HLA-DRB5, CD37, CCRL2, PLEK, PTK2B, GBP2, PTPN6, HLA-A, HLA-DPA1, TFEB, NLRC5, MGAT1, LILRB2, IL21R, TNFAIP2, LCP1, GRAMD1A, SOCS1, SUSD6, CYBA, LGALS9, TNFAIP8, HLA-B,
C1QA, AMPD3, HLA-E, ZC3H12A, DUSP5, TSPAN33, RFTN1, LILRB1, MYO1G, HLA-DMA, ICAM1, NEURL3, CD40, DUSP2, MAP4K1, HLA-DQB1, PARVG, LILRB4, TICAM1, FCGRT, PIK3R5, SRC, AIF1, IL4I1, HELZ2
